Organism: Homo sapiens
Source: Alliance of Genome Resources disease annotations
Evidence codes: IAGP association of genotype and phenotype

Associated genes (1):
- MAPRE2 (microtubule associated protein RP/EB family member 2): implicated, IAGP

Disease: congenital symmetric circumferential skin creases 2
A multiple benign circumferential skin creases on limbs characterized by folding of excess skin, which leads to ringed creases, primarily of the limbs, intellectual disability, cleft palate, and dysmorphic features that has material basis in heterozygous mutation in the MAPRE2 gene on chromosome 18q12.1-q12.2.
Identifier: DOID:0112243
Synonyms: CSCSC2; MAPRE2-related condition
Parent terms: is a autosomal dominant disease; is a multiple benign circumferential skin creases on limbs
